Transcription factor: L3MBTL3 (L3MBTL histone methyl-lysine binding protein 3)
Species: Homo sapiens
Database: ChEA3 tissue library, lymphatic
Content: genes co-expressed with the factor in samples of this tissue

Co-expressed genes (300):
TMX2P1, TM4SF18, ANGPT2, GCOM1, SMAD1, AC108463.2, IL6ST, ITGA6, ARRB1, TMOD3, RASGRF2, ELAPOR2, TFPI, GNB4, CRIM1, CDK2AP1, NALCN, ST6GALNAC3, RP11-748H22.1, SHE, PTPRK, THSD7A, CDH5, KLHL5, PCDHGA11,
SMURF2, HSD3BP5, DIPK1B, BCR, SCN5A, PURG, RP11-322E11.6, CAVIN2, CSNK2A3, SNCA, PPFIBP1, PIEZO2, PGAP4, FGD5, COL4A1, EFEMP1, VSIG10, NRARP, CEP170, PRXL2A, KIF1C, GJA1, P4HA3, SPAAR, TXNDC5,
CYP2AC1P, BTBD3, EPB41L4A, SEMA3A, PLA2R1, AC093724.2, NID1, SULT1C4, BCAT1, TMEFF1, GCNT2, ZNF702P, MARCKS, NYAP1, AWAT2, CCNYL1, ARHGAP29, ITGA2, TSPAN12, OTOF, PLSCR4, CTC-479C5.6, B3GLCT, FLRT2, AC093616.4,
PAFAH1B2, USP25, TGFBR2, KCNIP1, DNAJB4, ZNF521, LRCH2, ATF6, EXOC6, TMOD2, ANKRD40, PHACTR2, TENM3, AK5, TRIL, AC112198.1, CDH13, PDE8A, GALNT18, KLHL4, MYH10, NRP2, MTHFD1L, ADAMTS18, ABC14-864958H18.2,
ZMYM4, RP11-1060J15.5, THBS1, ENKUR, ABL2, MID2, MFAP3L, LAMA4, DPY19L1, PTPN14, YES1, CDC42BPA, MYLK2, PECAM1, NFIB, TCF4, GIMAP8, DOCK9, HTR1B, DIPK2B, EPB41L5, KCTD12, THSD1, LRCOL1, NXN,
WRN, SNAPC1, MSANTD3, LDB2, HOXD10, FGF14, CFAP58, ULBP3, ARMCX3, EIF4B, LAYN, ACVRL1, DIAPH2, RP11-426K3.1, ALDH1A1, TUBA1A, PRRG1, RAI14, PCDHGB7, MFAP3, MYO5A, HHIP, NECTIN3, PCDHGB4, TMEM44,
HOXB7, GCNT2P1, COL4A2, NOX4, CARD6, DNMBP, SLC45A4, GNG12, AFAP1L1, FABP4, CLCN4, AGPS, APP, HEY1, PTCHD4, C1GALT1P2, TIE1, KBTBD11, PGM2L1, RAB43, FAM27E2, STK32B, LIMS1, GRPEL2, KDR,
HEATR3, EFNA5, CYP26C1, ADGRL4, MMRN1, NRG3, CDYL2, SEPTIN2, ACBD3, USP13, ACER3, ST3GAL6, SPRING1, APLP2, RASGRP3, VAV3, PXDN, WWTR1, ITGB3, RBM17P2, HOXA9, SLC25A51, CNN3, OR7E13P, NHSL2,
SH3TC2, HOXA7, SPTBN1, SPTLC1, CPNE2, EPHB4, HMBOX1, CTDSPL, HYOU1, STRN, SRP9P1, LRP6, ARHGEF28, TAL1, RNF217, ANXA2, AC108938.5, TBX1, CACNG6, ABRAXAS1, PRSS12, CUBN, GNG11, RP5-972B16.2, AMMECR1L,
DLG1, FBXW8, PROX1, KALRN, BMX, NOMO3, PPFIA1, PAWR, PTGFRN, PDP1, MOV10L1, STATH, FZD4, CUL5, SLC35G2, BMP6, AKT3, DPY19L4, CADPS2, RP11-365D23.4, DCTN5, MYZAP, NHSL1, TRPC6, PRKAR2A,
KLHL11, RAPGEF2, TMED7, AC073109.2, ADGRF5, ZDHHC20, SELENON, RCN1, HSPD1P16, BACE2, STEAP1B, ADRB1, OBI1, ZSWIM5, FOXK2, LINC03124, FAM174B, LAMP3, SH3BGRL2, TNPO1, MYCT1, MEI4, AC073621.2, SORBS2, SGMS2,
PAQR3, RP11-1223D19.2, NMNAT1, LSM11, SMYD2, SEC23A, HOXD1, REP15, TLL1, GLCE, DDAH1, KIAA1191, FABP5, TGFBRAP1, GALNT1, QKI, HERC1, FLT4, NOVA2, USP31, RP11-381O7.3, DRAM1, PAPSS2, SBF2, CH17-296N19.1
